# Plasma Cell Bone Marrow Human

Organism: Homo sapiens
Source: Enrichr library CellMarker 2024
Set type: marker genes of a cell type
Resource: http://bio-bigdata.hrbmu.edu.cn/CellMarker/

Genes (11):
CD28, CD38, ICAM1, IGLL5, IL6R, KIT, LY9, MZB1, SDC1, SLAMF7, TNFRSF17
